positive regulation of miRNA processing
Caenorhabditis elegans, Gene Ontology annotations

Any process that activates or increases the frequency, rate or extent of microRNA processing.

Identifier: GO:1903800
Synonyms: positive regulation of gene silencing by miRNA, production of miRNAs; positive regulation of microRNA-mediated gene silencing, production of microRNAs; positive regulation of miRNA-mediated gene silencing, production of miRNAs; positive regulation of production of microRNAs involved in gene silencing by microRNA
Parent terms: is a positive regulation of gene expression; is a regulation of miRNA processing; is a positive regulation of miRNA-mediated gene silencing
Regulates: positively regulates miRNA processing
Aspect: biological process
Evidence codes: IMP mutant phenotype

Genes annotated directly (1):
- teg-1 (GYF domain-containing protein): involved in, IMP PMID:28180320
